Double Outlet Right Ventricle MP:0000284
Mus musculus, Enrichr library MGI Mammalian Phenotype Level 4 2024

Set type: genes associated with a phenotype
Resource: http://www.informatics.jax.org/

Genes (132):
- Mmp21 (matrix metallopeptidase 21)
- Rpgrip1l (Rpgrip1-like)
- Shroom3 (shroom family member 3)
- MORC2
- Ednra (endothelin receptor type A)
- Ssr2 (signal sequence receptor, beta)
- Rbpms (RNA binding protein gene with multiple splicing)
- Mosmo (modulator of smoothened)
- Gldc (glycine decarboxylase)
- Bmp10 (bone morphogenetic protein 10)
- Brd2 (bromodomain containing 2)
- Rxra (retinoid X receptor alpha)
- Pnn (pinin)
- Pkd1 (polycystin 1, transient receptor potential channel interacting)
- Ssr1 (signal sequence receptor, alpha)
- Gata3 (GATA binding protein 3)
- Bicc1 (BicC family RNA binding protein 1)
- Gata4 (GATA binding protein 4)
- Mrtfb (myocardin related transcription factor B)
- Nkx2-5 (NK2 homeobox 5)
- Nat8 (N-acetyltransferase 8 (GCN5-related))
- Aip (aryl-hydrocarbon receptor-interacting protein)
- Tbc1d32 (TBC1 domain family, member 32)
- Dnai1 (dynein axonemal intermediate chain 1)
- Pdgfrb (platelet derived growth factor receptor, beta polypeptide)
- Nxn (nucleoredoxin)
- Nek8 (NIMA (never in mitosis gene a)-related expressed kinase 8)
- Fgf15 (fibroblast growth factor 15)
- Ccdc39 (coiled-coil domain containing 39)
- Zfpm2 (zinc finger protein, multitype 2)
- Mapk7 (mitogen-activated protein kinase 7)
- Zbtb14 (zinc finger and BTB domain containing 14)
- Kif7 (kinesin family member 7)
- Ift74 (intraflagellar transport 74)
- Adamts3 (ADAM metallopeptidase with thrombospondin type 1 motif 3)
- Arid2 (AT-rich interaction domain 2)
- Dnm2 (dynamin 2)
- Lefty1 (left right determination factor 1)
- C1ORF127
- Dvl3 (dishevelled segment polarity protein 3)
- Dnah5 (dynein, axonemal, heavy chain 5)
- Lefty2 (left-right determination factor 2)
- Pax3 (paired box 3)
- Sufu (SUFU negative regulator of hedgehog signaling)
- Fbln1 (fibulin 1)
- Wdr11 (WD repeat domain 11)
- Evl (Ena-vasodilator stimulated phosphoprotein)
- Col4a2 (collagen, type IV, alpha 2)
- Rere (arginine glutamic acid dipeptide (RE) repeats)
- Pcsk6 (proprotein convertase subtilisin/kexin type 6)
- Jmjd6 (jumonji domain containing 6)
- Prdm1 (PR domain containing 1, with ZNF domain)
- Edn1 (endothelin 1)
- Invs (inversin)
- Smarca4 (SWI/SNF related, matrix associated, actin dependent regulator of chromatin, subfamily a, member 4)
- Flna (filamin, alpha)
- Dhrs3 (dehydrogenase/reductase 3)
- Daw1 (dynein assembly factor with WDR repeat domains 1)
- Daam1 (dishevelled associated activator of morphogenesis 1)
- Ltbp1 (latent transforming growth factor beta binding protein 1)
- Chtop (chromatin target of PRMT1)
- Cntrl (centriolin)
- Psph (phosphoserine phosphatase)
- Setd5 (SET domain containing 5)
- Sox11 (SRY (sex determining region Y)-box 11)
- Foxj1 (forkhead box J1)
- Cfc1 (cryptic, EGF-CFC family member 1)
- H13 (histocompatibility 13)
- Tmem67 (transmembrane protein 67)
- Tfap2a (transcription factor AP-2, alpha)
- Actn4 (actinin alpha 4)
- Plxnd1 (plexin D1)
- Sinhcaf (SIN3-HDAC complex associated factor)
- Jarid2 (jumonji and AT-rich interaction domain containing 2)
- Zic3 (zinc finger protein of the cerebellum 3)
- Pitx2 (paired-like homeodomain transcription factor 2)
- Sema3c (sema domain, immunoglobulin domain (Ig), short basic domain, secreted, (semaphorin) 3C)
- Dnah11 (dynein, axonemal, heavy chain 11)
- Cimap3 (ciliary microtubule associated protein 3)
- Carm1 (coactivator-associated arginine methyltransferase 1)
- Slit2 (slit guidance ligand 2)
- Luzp1 (leucine zipper protein 1)
- Tab1 (TGF-beta activated kinase 1/MAP3K7 binding protein 1)
- Ptk7 (PTK7 protein tyrosine kinase 7)
- Cc2d2a (coiled-coil and C2 domain containing 2A)
- Psen1 (presenilin 1)
- Pcsk5 (proprotein convertase subtilisin/kexin type 5)
- Odad2 (outer dynein arm docking complex subunit 2)
- Hhex (hematopoietically expressed homeobox)
- Gpc3 (glypican 3)
- Foxp1 (forkhead box P1)
- Robo1 (roundabout guidance receptor 1)
- Megf8 (multiple EGF-like-domains 8)
- Lama5 (laminin, alpha 5)
- Ece1 (endothelin converting enzyme 1)
- Sh3pxd2a (SH3 and PX domains 2A)
- Crkl (Crk like proto-oncogene, adaptor protein)
- Rpl5 (ribosomal protein L5)
- Mgrn1 (mahogunin, ring finger 1)
- Zic2 (zinc finger protein of the cerebellum 2)
- Pds5a (PDS5 cohesin associated factor A)
- Pigv (phosphatidylinositol glycan anchor biosynthesis, class V)
- Adamts6 (ADAM metallopeptidase with thrombospondin type 1 motif 6)
- Nprl3 (nitrogen permease regulator-like 3)
- Npat (nuclear protein in the AT region)
- Wnt5a (WNT family member 5A)
- Fgfr2 (fibroblast growth factor receptor 2)
- Snx17 (sorting nexin 17)
- Smad6 (SMAD family member 6)
- Qrich1 (glutamine-rich 1)
- Baz1b (bromodomain adjacent to zinc finger domain, 1B)
- Ptpn11 (protein tyrosine phosphatase, non-receptor type 11)
- Tbx1 (T-box 1)
- Dvl2 (dishevelled segment polarity protein 2)
- Tcf7l2 (transcription factor 7 like 2, T cell specific, HMG box)
- Vangl2 (VANGL planar cell polarity 2)
- Gja5 (gap junction protein, alpha 5)
- Cited2 (Cbp/p300-interacting transactivator, with Glu/Asp-rich carboxy-terminal domain, 2)
- Pskh1 (protein serine kinase H1)
- Tll1 (tolloid-like)
- Dock1 (dedicator of cytokinesis 1)
- Pax9 (paired box 9)
- Gbx2 (gastrulation brain homeobox 2)
- Ets1 (Ets proto-oncogene 1, transcription factor)
- Wdfy3 (WD repeat and FYVE domain containing 3)
- Mecom (MDS1 and EVI1 complex locus)
- Myh10 (myosin, heavy polypeptide 10, non-muscle)
- Nf1 (neurofibromin 1)
- Tgfb2 (transforming growth factor, beta 2)
- Tulp4 (TUB like protein 4)
- Ift25 (intraflagellar transport 25)
- Cert1 (ceramide transporter 1)
